regulation of granulocyte differentiation
Homo sapiens, Harmonizome dataset GO Biological Process Annotations 2025

Any process that modulates the frequency, rate or extent of granulocyte differentiation. (Gene Ontology, GO_0030852)

Link: http://amigo.geneontology.org/amigo/term/GO:0030852
Set type: biological process
Association: gene-biological process associations from curated gene annotations
Measurement: association by literature curation

Genes (11):
ADIPOQ, C1QC, CEACAM1, EVI2B, HAX1, HCLS1, LEF1, PRDM16, RARA, RUNX1, TESC
